Organism: Candida albicans SC5314
Source: Gene Ontology annotations
Aspect: biological process
Evidence codes: IBA biological aspect of ancestor; IMP mutant phenotype

Genes annotated directly (3):
- CAALFM_C700840CA (tyrosine/serine/threonine protein phosphatase): involved in, IBA
- POL32 (DNA polymerase delta subunit): acts upstream of or within, IMP PMID:36601868
- PPS1 (Pps1p): involved in, IBA

Further genes annotated to more specific terms (39):
- POL3 (DNA-directed DNA polymerase delta)
- CAALFM_C505350WA (DNA primase subunit)
- SMT3 (SUMO family protein)
- MCM2 (MCM DNA helicase complex subunit)
- PSF2
- RAD52 (recombinase)
- MCM3 (MCM DNA helicase complex subunit)
- CAALFM_C205220CA (uncharacterized protein)
- POL1 (DNA-directed DNA polymerase alpha catalytic subunit)
- CDC45
- CAALFM_C106630WA (chromatin-binding protein)
- CDC47
- RAD51 (recombinase)
- PSF3
- CAALFM_C300830CA (DNA ligase (ATP))
- RPN10 (proteasome regulatory particle base subunit)
- DPB2 (DNA polymerase epsilon noncatalytic subunit)
- CDC54 (MCM DNA helicase complex subunit)
- ORC5
- CAALFM_C400460CA (translocase)
- CAC2 (Cac2p)
- RAD50 (MRX complex DNA-binding subunit)
- CAALFM_C304740CA (DNA topoisomerase 3)
- PRI2 (DNA primase subunit)
- CDC46 (MCM DNA helicase complex subunit)
- PSF1
- POL30
- POL2 (DNA polymerase epsilon catalytic subunit)
- CAALFM_C107490CA (DNA-directed DNA polymerase alpha subunit)
- CAALFM_CR03340CA (uncharacterized protein)
- DNA2 (bifunctional ATP-dependent DNA helicase/ssDNA endodeoxyribonuclease)
- PIF1 (DNA helicase)
- CAALFM_C105800CA (uncharacterized protein)
- RFA1
- ORC1 (origin recognition complex subunit 1)
- CAALFM_C305010CA (DNA helicase)
- MCM6 (MCM DNA helicase complex subunit)
- CDC7 (serine/threonine protein kinase)
- HYS2 (DNA-directed DNA polymerase delta subunit)

GO term: nuclear DNA replication
The DNA-dependent DNA replication that occurs in the nucleus of eukaryotic organisms as part of the cell cycle.
Identifier: GO:0033260
Synonyms: DNA replication involved in S phase; DNA replication involved in S-phase; nuclear cell cycle DNA replication
Parent terms: is a cell cycle DNA replication
Child terms with annotated genes: premeiotic DNA replication (9); DNA replication preinitiation complex assembly (4); nuclear cell cycle DNA replication initiation (13); nuclear DNA replication termination (1); DNA strand elongation involved in nuclear cell cycle DNA replication (5); mitotic DNA replication (36)
